Organism: Homo sapiens
Source: Harmonizome dataset TargetScan Predicted Conserved microRNA Targets
Set type: microRNA
Association: target gene-microRNA associations predicted using conserved miRNA seed sequences
Measurement: association by computational motif search

Genes (464):
CNTRL, SNX1, RAP1GAP2, CZIB, NCMAP, RRM2B, STX16, C14orf39, NTPCR, KHDRBS3, RELN, ACP1, HELZ, NCAM1, KLHL31, MIS18A, SLC16A10, OSBP2, SRSF10, SETD2, KCTD7, C8orf34, DCTN5, CXCR3, CDKN1B,
DIXDC1, CTNNB1, WLS, IDE, PPP1R21, KYNU, CDK13, EGR1, MSRB3, SCAI, COL1A2, ZNF618, TMEM255A, ZDHHC2, CUL4B, KANSL1, RANBP9, PCDH11X, STAG2, MS4A7, BICRAL, PCDH11Y, ZCCHC17, CEP70, PIK3C3,
SMAP2, VHL, PCOLCE2, MARK1, HAUS2, COL4A4, ZFHX4, MGAT3, SAMD12, SPRY1, RAB39B, GSDMA, MYT1L, FMR1, COMMD8, TFAP2B, NEXMIF, CWH43, TNPO1, BTBD3, NAP1L1, RAB5A, CCBE1, NIPSNAP3A, C17orf75,
SUZ12, TBX5, MTDH, TOX3, SPTBN1, FBXO30, FAM177A1, FAM120A, VEZF1, SREK1, LYRM1, TULP4, MSX2, RRAGA, BMP3, SENP6, PLPP3, INSM1, EAF1, BAHCC1, CELF4, TSHZ3, MORF4L1, PHKB, XPO4,
ANKRD50, CLASP2, TOR1AIP2, GPR137C, PACSIN2, AMOTL1, NUDT11, TMEM220, FOXD2, NAP1L4, CDC50A, ATP2B1, PCGF3, ARHGAP42, GGT7, PUS7, WDFY1, NAV2, MAP4K5, HKDC1, LMO3, SLITRK2, KHDRBS1, DZIP1, KDM5C,
PTCH1, LIMS1, NEBL, USP1, OSBPL10, DCTN4, DUSP4, MTF1, GTPBP4, SESN3, CPLX4, CASP7, SCN9A, WASHC2C, PWWP2A, FAM20A, WASHC2A, CIMAP1B, FERMT2, CPSF6, SLC25A4, CHRDL1, SLC19A2, PTER, PASD1,
HERC4, DNAJC8, OXGR1, ADNP, KIAA0753, CUL5, INTS2, GPR82, AOX1, PAIP2, LRRTM2, TMEM135, INA, RAB9B, GRIA4, ZKSCAN8, SPOCK1, RMND5A, LAMP5, ARHGAP35, GLCE, ACSBG1, FOXN2, FBXW11, PCBD2,
ZBTB34, GABRB3, ARF6, HDAC4, CDIPT, IRS1, SLC17A5, TP53INP1, PPM1D, ELAVL2, ITPR2, POT1, HIPK3, STK17B, ARHGAP31, LRRC8E, LARP1B, CELF2, SYVN1, RSPO1, HOMER2, CHRNB1, PAPPA, ENPP6, ZBTB18,
OSBPL6, RPRD1B, NKX2-1, MEGF9, MIER1, TMEM33, SIX4, MRAP2, FOSL2, UHMK1, PDS5A, MAP3K3, NSUN5, BACH1, CCDC88A, NPY2R, ZMAT3, DYNLT5, SOCS7, MTMR12, SC5D, SERBP1, SMAD2, PITPNA, MAPRE1,
DDHD2, DENND4C, RASSF8, NR3C1, RAB2A, PAN3, APPL1, SESTD1, PTGS1, SLC26A2, DCAF17, FEM1C, SOX1, KLK6, CTNNBIP1, REPS1, YTHDF3, PAFAH1B1, TM7SF3, ATG14, AFF1, PLD5, FOXP2, PRKG1, ZBTB43,
RIMS2, PAK2, KMT2C, NUDCD1, MN1, C6orf62, TBR1, PLAGL1, SCN2A, NSF, MED13, FZD5, CITED2, USP24, ZFAND3, USP42, RAC2, RAB22A, SNTB1, SAMTOR, HILPDA, CGNL1, RAPGEF5, TCOF1, KLHL42,
SLAMF6, ADAMTS6, CSNK1D, GSG1, FAM241A, TXNDC17, PHC3, UBP1, CPEB2, RNF44, DCC, ZSWIM5, RCOR3, PPP3CA, ZNF148, CDH6, EHF, EPCIP, CLTB, ABCC9, STK4, ELP3, CELF3, SPIN1, CDC73,
SLC25A43, SLC7A1, ETV1, SMAD4, ANKRD12, CD99L2, ZDHHC21, LARP4B, GREM1, SEMA4D, USP6NL, GAP43, CYP1B1, CDAN1, CLMN, ZZZ3, SOX8, FGF5, DENND1B, DUSP19, INSIG1, PKNOX1, OLFM3, CRB3, WDR89,
FOXO1, TM9SF3, LMX1B, SLC7A11, CPM, SLC48A1, TBC1D15, CRIM1, GRSF1, RHO, CLCN5, RPS6KA3, EBF3, KLHL28, RELA, ZRANB2, YAF2, ERMN, PTP4A1, TRA2B, HNRNPA3, ANAPC16, CA5B, CREB5, TMEM64,
SEC63, ZFYVE28, LRCH1, GAPVD1, RAB8B, FGB, BCLAF3, PRKCA, SLC25A17, SPON1, ERG, EIF4EBP2, ARHGEF12, MSI1, TENT5A, ARPP19, ATP2B2, GARRE1, C2orf69, POMT2, PHKA2, BHLHE41, C1GALT1, TET1, AEBP2,
SDHC, ZNF793, KPNA4, BBX, CREBBP, THRB, ESRRA, KLHL18, IRF6, ANK3, SLC30A7, DICER1, ENPEP, MEGF10, CAPN6, SFXN3, STRN, SNN, PPP1CB, EPM2AIP1, MAPK1IP1L, RIC3, BCL11B, IP6K1, DYRK1A,
GFPT1, SIK2, TSHZ2, ERP44, CCND2, TMEM65, QKI, SOX12, UNC80, CDS2, ZBTB46, CAMTA1, APBB2, SRGAP3, WSCD1, KLF6, RIC8B, SYNPO2, ATP13A3, BNC2, IRF4, TLCD4, MED1, ZIC1, PRICKLE2,
MARCKS, PHACTR2, SCN4B, HNRNPA2B1, ATXN1, KSR2, SYT7, WDR26, TUB, CCSER1, FAT3, ZBTB44, MEX3A, SPAST, ROBO2, TNRC6B, MARCHF3, ZNF445, FZD4, DGKE, CNOT6L, NFIB, ONECUT2, MDM4, HIPK2,
PHF20, PDP2, PRKAA2, TMOD2, AAK1, MIB1, KCNN3, CPEB4, CHIC1, FGF1, NKD1, PDK3, NETO1, STXBP5L

Gene list: hsa-miR-4503
Link: http://www.targetscan.org/cgi-bin/targetscan/vert_70/targetscan.cgi?mirg=hsa-miR-4503
